GO term: metanephric comma-shaped body morphogenesis
Species: Homo sapiens
Database: Gene Ontology annotations
Description: The process in which the metanephric comma-shaped body is generated and organized. The metanephric comma-shaped body is the precursor structure to the metanephric S-shaped body that contributes to the morphogenesis of a nephron in the metanephros.
Identifier: GO:0072278
Parent terms: is a comma-shaped body morphogenesis; part of metanephric nephron morphogenesis
Aspect: biological process
Evidence codes: IEA electronic annotation; IEP expression pattern

Genes annotated directly (2):
- LHX1 (LIM homeobox 1): involved in, IEA
- PAX8 (paired box 8): involved in, IEP PMID:1337742
